# midbody

Organism: Saccharomyces cerevisiae S288C
Source: Gene Ontology annotations
Aspect: cellular component
Evidence codes: NAS non-traceable author statement

A thin cytoplasmic bridge formed between daughter cells at the end of cytokinesis. The midbody forms where the contractile ring constricts, and may persist for some time before finally breaking to complete cytokinesis.

Genes annotated directly (1):
- VPS4 (AAA family ATPase VPS4): located in, NAS PMID:26040712

Complexes and other annotated entities (1):
- VPS4 complex: located in, NAS PMID:26040712

Identifier: GO:0030496
Parent terms: is a cellular anatomical structure
